Organism: Homo sapiens
Source: DisGeNET, all sources
Class: Sign or Symptom

Score below 0.1, mostly text-mined (10):
AR, CA12, CD74, HLA-B, IL10, SMS, SPARC, TP63, RSS, IS1

Disease: Chronic back pain
UMLS: C0740418
